PLGRKT
Homo sapiens, miEAA, NPInter mature

microRNAs (19):
hsa-miR-130a-3p, hsa-miR-181b-3p, hsa-miR-187-3p, hsa-miR-23a-3p, hsa-miR-23b-3p, hsa-miR-23c, hsa-miR-323a-3p, hsa-miR-342-3p, hsa-miR-378a-5p, hsa-miR-378b, hsa-miR-378c, hsa-miR-378d, hsa-miR-378e, hsa-miR-378f, hsa-miR-378h, hsa-miR-378i, hsa-miR-422a, hsa-miR-4262, hsa-miR-506-3p
